Organism: Macaca mulatta
Source: Gene Ontology annotations
Aspect: molecular function
Evidence codes: IBA biological aspect of ancestor; IEA electronic annotation

Genes annotated directly (2):
- IFTAP (intraflagellar transport associated protein): enables, IBA; IEA
- TUB (TUB bipartite transcription factor): enables, IEA

GO term: intraciliary transport particle A binding
Binding to an intraciliary transport particle A (IFT A) complex.
Identifier: GO:0120160
Synonyms: intraciliary transport complex A binding; intraflagellar transport complex A binding; intraflagellar transport particle A binding
Parent terms: is a protein-containing complex binding
